Organism: Homo sapiens
Source: ChEA3 tissue library, liver
Content: genes co-expressed with the factor in samples of this tissue

Co-expressed genes (300):
ZFTA, AP000347.4, NEURL4, VASH1, ZNF839, CCDC180, LBX2, BAHD1, NAA60, MDC1, ZNF629, CELF6, GPR162, RP11-291L22.9, AGAP10P, RP11-141C7.2, RP11-795F19.5, MSH5-SAPCD1, SLC12A5, MAZ, RP11-6L6.2, TSGA10IP, MYADML2, AMPD2, ARIH2,
PPP1R9B, TCL1B, RP11-266K4.1, ZSWIM9, GS1-21A4.2, RP11-551L14.8, CARHSP1, TSPEAR, TRIOBP, PCBP2, MYH2, AF011889.5, RP11-392E22.5, CD101, SIX5, AC240274.1, C1QTNF9B, HMGB1P35, CCM2L, HSD17B3, SPNS1, HMGB3P20, LMOD1, AGAP4, ATE1OSP,
NUP210P3, R3HDM2, RP11-496H1.1, LIAT1, RP11-106M3.2, CHRNB2, RP11-250H24.2, HSD3BP5, DEFB109D, CTD-2666L21.1, PDPK2P, CNIH3, ZBTB32, BEND3P1, MAPK8IP1, NKX6-2, DGCR8, RP11-295P9.13, RP11-574K11.31, FBP2, RP11-723O4.3, PFN1P4, RP11-844P9.2, ENPP7P4, RP11-23J9.6,
SYNM, RP4-614O4.11, NEURL1B, PFN1P3, HCG27, XKR7, EIF4ENIF1, RP11-307N16.6, AC010642.2, FBXL19, NUDT3, ENPP7P1, CCL27, VPS11, RP11-141C7.5, ZNF705A, CFAP410, RP11-248C1.3, FLRT1, IDI2, FKBP4, AC007389.1, RAET1G, CDK3, PFN1P6,
RP11-69H7.2, CCDC150P1, PRPH, SPDYE12, PDXDC1, FAM238B, ZNF710, SLC38A3, RP11-435F17.3, GAPDHS, MATN1, TMEM200C, KIZ, RP11-508N22.9, LINC02881, ALX3, HLA-DPA3, SDHAP1, RPS21P4, RP11-456N14.6, ABHD16A, TRIM26BP, GTF2IP20, OS9, ZNF337,
XX-FW81066F1.2, KLF17P2, CFAP99, ADCY10P1, FOXD3, ESRRAP2, PDZK1P1, SELENON, CALML3, SMURF2P1, ZNF316, FAM238A, RP11-342A23.1, PGA5, L3MBTL2, GLUD1P6, CTD-2547E10.6, RP11-369J21.13, RP11-330M2.4, AC213203.1, CDRT15P1, LRRC77P, RP11-403I13.9, HCG22, STRIP1,
AC018804.6, MT1CP, RPSAP41, RP11-346J10.2, PPP1R2P2, RP11-23J9.7, CERS2, NBPF25P, SVIL2P, ASB15, AC000095.12, RP11-343C2.7, ZNF512, AC007228.8, POLDIP2, SLC6A21P, NBPF1, CTD-2285G11.1, PYY2, RP13-210D15.4, ADAD2, AC016582.2, RP11-157L3.6, RP11-84A14.6, FAM25A,
SCGB1A1, MYOT, ANKRD7, FAM25BP, LRRC74BNL, RP5-937E21.8, PGBD4P3, RP11-15B24.3, ATP6AP1L, SPINK7, PPP1R2P1, RP11-303G3.6, BMS1P21, RP11-403I13.4, SMIM2, C5orf67, CLCP1, CPSF1P1, RP11-1281K21.2, VPS52, BP-2171C21.2, GCSHP3, TSSK1B, OR6E1P, AL365273.1,
RFPL1, HSFY2, HAPSTR1, PCBP2P1, IMPA1P1, RP11-690I21.3, RP11-119D9.4, RP11-407P15.1, RAB28P5, RP11-123K3.4, AC005779.2, RSU1P3, RNF2P1, IQCH, AC130709.1, ZNF705EP, RP11-96C23.11, MIPEPP3, RP1-302G2.5, BMS1P22, PTCHD3P1, PSPC1P1, AC018735.1, AC005154.7, GPR79P,
CCDC179, LMAN1L, OR5BT1P, GOLGA8M, PRKG1, TRIL, FAM91A3P, SEC16B, RP11-274B21.12, HMGN2P38, CLCA4, RP11-885B4.2, DEFB109B, UBE2L2, OR6M3P, AC023908.1, RP11-382B18.5, CTB-161M19.2, AGAP6, RP11-505K9.4, PIK3R6, PPIEL, RP11-81A22.5, H3P4, CTC-312O10.2,
CLDN34, RP11-403P17.5, BMS1P3, ADAM20P1, RP11-77K12.5, RP11-73B2.6, ADRB3, ZP3RP, RP11-25H11.1, OR5BK1P, RP11-949J7.8, INCA1, AC144568.4, RP11-10G12.2, RP11-702H23.2, WASHC2FP, MBLAC1, ANKRD20A17P, MRPL35P3, GNRHR, RP11-741G21.1, AC004840.8, RP11-1221G12.2, CTD-2313N18.7, BMS1P7,
RP11-55J15.2, WDTC1, RP11-643G16.4, HMGN2P28, NR2E3, OR5AK2, RP11-236F9.2, OR5AK1P, MLEC, RP11-343C2.9, DEFB109A, MED28P7, RP11-212P7.1, CH17-478G19.2, OOSP1, PSMB3P2, MUC22, HNRNPCP2, HNRNPA1P62, TRGV1, MRPL35P2, NUS1P2, ST13P5, RP11-353N4.5, TEX12

Transcription factor: ZBTB46 (zinc finger and BTB domain containing 46)
